MT2A (Homo sapiens): relations recorded in MSigDB transcription factor motif sets

MT2A has its expression controlled by AR; LEF1; MTF1 [PMID 17363595, 32661532]; NR3C1 [PMID 23994556]; SP1 [PMID 3006253, 3027570, 3034433, 3866241].